ETS1
Homo sapiens, Harmonizome dataset Pathway Commons Protein-Protein Interactions

v-ets avian erythroblastosis virus E26 oncogene homolog 1. This gene encodes a member of the ETS family of transcription factors, which are defined by the presence of a conserved ETS DNA-binding domain that recognizes the core consensus DNA sequence GGAA/T in target genes. These proteins function either as transcriptional activators or repressors of numerous genes, and are involved in stem cell development, cell senescence and death, and tumorigenesis. Alternatively spliced transcript variants encoding different isoforms have been described for this gene.[provided by RefSeq, Jul 2011] (NCBI Entrez Gene Database, 2113)

Link: http://www.ncbi.nlm.nih.gov/gene/2113
Set type: interacting protein
Association: protein-protein associations from low-throughput or high-throughput protein-protein interaction data
Measurement: association by data aggregation

Genes (114):
TCEAL3, STAT6, EIF3A, ELP2, FAM171A1, SCOC, STAT5B, EIF5B, ETS2, GNAS, MED23, CENPB, XRCC6, CYBC1, EIF3D, APP, MAPK3, C1orf52, RPS6KC1, CAMK2B, RBBP6, ARID4B, JUND, TAL1, PHF14,
PARP1, ZNHIT6, ACAD8, SMARCA2, RUNX2, TLX3, CPLX2, AARS1, UBE2I, PLEC, IL4R, SPI1, SMAD3, SET, PPME1, AR, EP300, MAPK6, MAPK14, HMGB1, SERBP1, MAPK1, NEFM, MAPK8, PRKDC,
NCOA3, CHMP4A, ZFR, SRSF11, RUNX1T1, JAK3, FLI1, FOS, ZMAT2, UBC, CDC5L, IL2RG, RUNX1, PAX5, TDP2, SUMO2, SLIT2, JAK1, TTC3, MAPK15, TSC1, PCNX1, CYP51A1, SRC, NUCLEOLIN,
EPAS1, COP1, NFKB1, NOMO2, XRCC5, ARL6IP4, CAMK2G, TLX1, GATA3, NR3C1, RPL13A, DAXX, SP100, SV2A, TCF3, APLP2, MEIS1, POU1F1, WDR17, ELAVL1, TP53, MAPK7, SP1, CREBBP, CAMK2A,
TCF12, PIAS4, BRCA1, PFDN5, RAD23B, HTATIP2, SRA1, NCOR1, MAF, LAS1L, JUN, ATF2, EPRS1, IL4
